Set: Disorders of the pituitary gland and its hypothalamic control
Species: Homo sapiens
Database: Enrichr library PheWeb 2019
Set type: genes mapped to variants associated with a trait
Resource: http://pheweb.sph.umich.edu/

Genes (23):
- CDH5 (cadherin 5)
- CIMIP6 (ciliary microtubule inner protein 6)
- COL28A1 (collagen type XXVIII alpha 1 chain)
- DHRS12 (dehydrogenase/reductase 12)
- DLGAP1 (DLG associated protein 1)
- DLX2 (distal-less homeobox 2)
- ELAC2 (elaC ribonuclease Z 2)
- EYA4 (EYA transcriptional coactivator and phosphatase 4)
- GJA1 (gap junction protein alpha 1)
- HSFX1 (heat shock transcription factor family, X-linked 1)
- MDFI (MyoD family inhibitor)
- MKRN3 (makorin ring finger protein 3)
- MMP9 (matrix metallopeptidase 9)
- MYO3B (myosin IIIB)
- NPS (neuropeptide S)
- NR5A2 (nuclear receptor subfamily 5 group A member 2)
- OTOP3 (otopetrin 3)
- RBPJ (recombination signal binding protein for immunoglobulin kappa J region)
- RNF141 (ring finger protein 141)
- RYR2 (ryanodine receptor 2)
- SLC12A5 (solute carrier family 12 member 5)
- SMC3 (structural maintenance of chromosomes 3)
- ZNF335 (zinc finger protein 335)
